Organism: Bos taurus
Source: Gene Ontology annotations
Aspect: cellular component
Evidence codes: IEA electronic annotation

Genes annotated directly (1):
- CCND3: part of, IEA

GO term: cyclin D3-CDK4 complex
A protein complex consisting of cyclin D3 and cyclin-dependent kinase 4 (CDK4). Cyclins are characterized by periodicity in protein abundance throughout the cell cycle. Cyclin-dependent kinases represent a family of serine/threonine protein kinases that become active upon binding to a cyclin regulatory partner.
Identifier: GO:0097130
Parent terms: is a cyclin-dependent protein kinase holoenzyme complex
